# Progenitor cell, Fetal liver

Organism: Homo sapiens
Source: CellMarker 2.0
Tissue: Fetal liver
Condition: normal

Marker genes (1):
- MCAM (melanoma cell adhesion molecule): reported as CD146; experiment (PMID 19845959)

Papers: Novel immortalized human fetal liver cell line, cBAL111, has the potential to differentiate into functional hepatocytes. BMC biotechnology 2009 (PMID 19845959)
